Organism: Caenorhabditis elegans
Source: WormEnrichr library GO Biological Process 2018
Set type: genes annotated to a Gene Ontology biological process

Genes (9):
rpt-2, rpt-5, rpt-3, F56F11.4, rpt-1, rpt-4, rpt-6, C10G11.8, T13F2.2

Gene list: positive regulation of transcription initiation from RNA polymerase II promoter (GO:0060261)
